Organism: Drosophila melanogaster
Source: FlyEnrichr library GO Molecular Function 2018
Set type: genes annotated to a Gene Ontology molecular function

Genes (11):
- beta3GalTII (beta-1,3-Galactosyltransferase II)
- beta4GalT7 (beta-4-galactosyltransferase 7)
- CG12715 (uncharacterized protein)
- CG12910 (uncharacterized protein)
- CG30036 (uncharacterized protein)
- CG30037 (uncharacterized protein)
- CG3655 (uncharacterized protein)
- CG8668 (uncharacterized protein)
- CG8673 (uncharacterized protein)
- CG9395 (uncharacterized protein)
- GalT1 (beta1,3-galactosyltransferase 1)

Gene set: UDP-galactosyltransferase activity (GO:0035250)
